GO term: heterochromatin formation
Species: Mus musculus
Database: Gene Ontology annotations
Description: An epigenetic gene silencing mechanism in which chromatin is compacted into heterochromatin, resulting in a chromatin conformation refractory to transcription. This process starts with heterochromatin nucleation, its spreading, and ends with heterochromatin boundary formation.
Identifier: GO:0031507
Synonyms: chromatin silencing; chromatin-mediated silencing; establishment of heterochromatin architecture; heterochromatin assembly
Parent terms: is a cellular component assembly; is a negative regulation of gene expression, epigenetic; is a heterochromatin organization
Child terms with annotated genes: dosage compensation by inactivation of X chromosome (26); regulatory ncRNA-mediated heterochromatin formation (29); heterochromatin boundary formation (2); facultative heterochromatin formation (16); constitutive heterochromatin formation (65)
Aspect: biological process
Evidence codes: IBA biological aspect of ancestor; IDA direct assay; IEA electronic annotation; IGI genetic interaction; IMP mutant phenotype; ISO sequence orthology; ISS sequence or structural similarity; TAS traceable author statement

Genes annotated directly (37):
- G2e3 (G2/M-phase specific E3 ubiquitin ligase): involved in, ISS; IEA; ISO
- Wdhd1 (WD repeat and HMG-box DNA binding protein 1): acts upstream of or within, IMP PMID:21266480
- Hdac2 (histone deacetylase 2): involved in, IBA; ISO
- Bcl6 (B cell leukemia/lymphoma 6): acts upstream of or within, IGI with Sirt1 (occurs in cerebral cortex) PMID:23160044
- Sirt1 (sirtuin 1): acts upstream of or within, IGI with Bcl6 (occurs in cerebral cortex) PMID:23160044 | involved in, IEA; ISO
- Cbx5 (chromobox 5): involved in, IBA; IEA; ISO
- Rb1 (RB transcriptional corepressor 1): involved in, IEA; ISO
- H1f9 (H1.9 linker histone): involved in, ISO
- Scmh1 (Scm polycomb group homolog 1): involved in, ISS
- Hmgb1 (high mobility group box 1): involved in, IEA
- Kmt2d (lysine (K)-specific methyltransferase 2D): involved in, IMP PMID:20808952
- Uhrf1 (ubiquitin-like, containing PHD and RING finger domains, 1): involved in, ISS; IEA; ISO
- Suv39h1 (suppressor of variegation 3-9 1): involved in, TAS PMID:11788710; ISS; IEA; ISO
- Uty (ubiquitously transcribed tetratricopeptide repeat containing, Y-linked): acts upstream of or within, IMP PMID:22192413
- Cbx1 (chromobox 1): involved in, IBA; ISO
- Mis18a (MIS18 kinetochore protein A): acts upstream of or within, IMP PMID:22516971
- Dnmt3a (DNA methyltransferase 3A): acts upstream of or within, IMP PMID:22516971
- Dot1l (DOT1 like histone lysine methyltransferase): involved in, IEA
- Cdan1 (codanin 1): acts upstream of or within, IMP (occurs in erythroblast) PMID:34234691
- Spty2d1 (SPT2 chromatin protein domain containing 1): involved in, ISS; IEA
- Ubr2 (ubiquitin protein ligase E3 component n-recognin 2): involved in, IDA PMID:20080676
- Tnp1 (transition protein 1): involved in, ISS
- L3mbtl1 (L3MBTL1 histone methyl-lysine binding protein): involved in, ISO
- Bahd1 (bromo adjacent homology domain containing 1): involved in, ISS; IBA; ISO
- Sin3a (SIN3 transcription regulator family member A): involved in, IEA; ISO
- Baz2a (bromodomain adjacent to zinc finger domain, 2A): acts upstream of or within, IDA PMID:16678107; IMP PMID:20168299 | involved in, IDA PMID:16678107; IBA
- Ezh2 (enhancer of zeste 2 polycomb repressive complex 2 subunit): involved in, IBA; IEA; ISO
- Hmga2 (high mobility group AT-hook 2): involved in, ISS; ISO
- Ezh1 (enhancer of zeste 1 polycomb repressive complex 2 subunit): involved in, IDA PMID:19026781; IBA
- Suv39h2 (suppressor of variegation 3-9 2): involved in, ISS; ISO
- Mecp2 (methyl CpG binding protein 2): acts upstream of or within, IMP PMID:15608638
- Cbx8 (chromobox 8): acts upstream of or within, ISS PMID:10721694
- Cbx3 (chromobox 3): involved in, IBA; ISO
- Dnmt3b (DNA methyltransferase 3B): acts upstream of or within, IMP PMID:22516971
- Smarca5 (SNF2 related chromatin remodeling ATPase 5): involved in, IDA PMID:16678107; IBA
- H1f0 (H1.0 linker histone): involved in, IEA; ISO
- Hells (helicase, lymphoid specific): acts upstream of or within, IMP PMID:15448183

Genes annotated directly: involved in, IBA (45):
- Bap1 (Brca1 associated protein 1)
- Baz2b (bromodomain adjacent to zinc finger domain, 2B)
- Eed (embryonic ectoderm development)
- H2ab1 (H2A.B variant histone 1)
- H2ab2 (H2A.B variant histone 2)
- H2ab3 (H2A.B variant histone 3)
- H2ac10 (H2A clustered histone 10)
- H2ac11 (H2A clustered histone 11)
- H2ac12 (H2A clustered histone 12)
- H2ac13 (H2A clustered histone 13)
- H2ac15 (H2A clustered histone 15)
- H2ac20 (H2A clustered histone 20)
- H2ac21 (H2A clustered histone 21)
- H2ac22 (H2A clustered histone 22)
- H2ac23 (H2A clustered histone 23)
- H2ac24 (H2A clustered histone 24)
- H2ac25 (H2A clustered histone 25)
- H2ac4 (H2A clustered histone 4)
- H2ac6 (H2A clustered histone 6)
- H2ac7 (H2A clustered histone 7)
- H2ac8 (H2A clustered histone 8)
- H2aj (H2J.A histone)
- H2al1a (H2A histone family member L1A)
- H2al1b (H2A histone family member L1B)
- H2al1j (H2A histone family member L1J)
- H2al1k (H2A histone family member L1K)
- H2al1o (H2A histone family member L1O)
- H2al2a (H2A histone family member L2A)
- H2ap (H2A.P histone)
- H2ax (H2A.X variant histone)
- H2az1 (H2A.Z variant histone 1)
- H2az2 (H2A.Z histone variant 2)
- Hdac1 (histone deacetylase 1)
- Hdac8 (histone deacetylase 8)
- Kmt5a (lysine methyltransferase 5A)
- Lmna (lamin A)
- Lmnb1 (lamin B1)
- Lmnb2 (lamin B2)
- Macroh2a1 (macroH2A.1 histone)
- Macroh2a2 (macroH2A.2 histone)
- Rsf1 (remodeling and spacing factor 1)
- Smarca1 (SNF2 related chromatin remodeling ATPase 1)
- Smarca2 (SWI/SNF related BAF chromatin remodeling complex subunit ATPase 2)
- Smarca4 (SWI/SNF related, matrix associated, actin dependent regulator of chromatin, subfamily a, member 4)
- Smarcad1 (SNF2 related chromatin remodeling ATPase with DExD box 1)

Complexes and other annotated entities (1):
- NoRC chromatin remodelling complex: involved in, IDA PMID:16678107

Further genes annotated to more specific terms (86):
- Kmt2b (lysine (K)-specific methyltransferase 2B)
- Dnmt3c (DNA methyltransferase 3C)
- Dnmt3l (DNA methyltransferase 3-like)
- Tasor (transcription activation suppressor)
- Ctcf (CCCTC-binding factor)
- Brca1 (breast cancer 1, early onset)
- Morc1 (microrchidia 1)
- Mbd2 (methyl-CpG binding domain protein 2)
- Trim28 (tripartite motif-containing 28)
- Rif1 (replication timing regulatory factor 1)
- Spen (spen family transcription repressor)
- Arb2a (ARB2 cotranscriptional regulator A)
- Hdac3 (histone deacetylase 3)
- Fkbp6 (FK506 binding protein 6)
- Tdrd12 (tudor domain containing 12)
- Zfp512b (zinc finger protein 512B)
- Lbr (lamin B receptor)
- Pcgf5 (polycomb group ring finger 5)
- Ehmt1 (euchromatic histone methyltransferase 1)
- Pcgf3 (polycomb group ring finger 3)
- Rbm15b (RNA binding motif protein 15B)
- Tdrd1 (tudor domain containing 1)
- Bmi1 (Bmi1 proto-oncogene, polycomb ring finger)
- Daxx (Fas death domain-associated protein)
- Morc2a (microrchidia 2A)
- Setdb1 (SET domain, bifurcated 1)
- Mettl3 (methyltransferase 3, N6-adenosine-methyltransferase complex catalytic subunit)
- Dicer1 (dicer 1, ribonuclease type III)
- Hnrnpk (heterogeneous nuclear ribonucleoprotein K)
- Rbm15 (RNA binding motif protein 15)
- Zfy2 (zinc finger protein 2, Y-linked)
- Tdrd9 (tudor domain containing 9)
- Ubtf (upstream binding transcription factor, RNA polymerase I)
- Rlim (ring finger protein, LIM domain interacting)
- Ythdc1 (YTH domain containing 1)
- Morc2b (microrchidia 2B)
- Spin1 (spindlin 1)
- Tnrc18 (trinucleotide repeat containing 18)
- Piwil1 (piwi-like RNA-mediated gene silencing 1)
- Smchd1 (SMC hinge domain containing 1)
- Resf1 (retroelement silencing factor 1)
- Atf7ip (activating transcription factor 7 interacting protein)
- Ppm1d (protein phosphatase 1D magnesium-dependent, delta isoform)
- Tdrd3 (tudor domain containing 3)
- Kat8 (K(lysine) acetyltransferase 8)
- Kdm5a (lysine demethylase 5A)
- Trip12 (thyroid hormone receptor interactor 12)
- Jarid2 (jumonji and AT-rich interaction domain containing 2)
- Hat1 (histone aminotransferase 1)
- Ubr5 (ubiquitin protein ligase E3 component n-recognin 5)
- Pphln1 (periphilin 1)
- Hnrnpu (heterogeneous nuclear ribonucleoprotein U)
- Ncor2 (nuclear receptor co-repressor 2)
- Zfp512 (zinc finger protein 512)
- Hotair (HOX transcript antisense RNA (non-protein coding))
- Cenpv (centromere protein V)
- Mbd3 (methyl-CpG binding domain protein 3)
- Bend3 (BEN domain containing 3)
- Nrde2 (nrde-2 necessary for RNA interference, domain containing)
- Firre (functional intergenic repeating RNA element)
- Suz12 (SUZ12 polycomb repressive complex 2 subunit)
- Lrif1 (ligand dependent nuclear receptor interacting factor 1)
- H1f2 (H1.2 linker histone, cluster member)
- Gm52993 (predicted gene, 52993)
- Dnmt1 (DNA methyltransferase 1)
- Sirt6 (sirtuin 6)
- Mphosph8 (M-phase phosphoprotein 8)
- Mbd3l1 (methyl-CpG binding domain protein 3-like 1)
- Sirt2 (sirtuin 2)
- Tdrd5 (tudor domain containing 5)
- Ehmt2 (euchromatic histone lysine N-methyltransferase 2)
- Rrp8 (ribosomal RNA processing 8)
- Piwil2 (piwi-like RNA-mediated gene silencing 2)
- Tex15 (testis expressed gene 15 meiosis and synapsis associated)
- Atrx (ATRX, chromatin remodeler)
- Prdm14 (PR domain containing 14)
- Smyd5 (SET and MYND domain containing 5)
- Piwil4 (piwi-like RNA-mediated gene silencing 4)
- Znfx1 (zinc finger, NFX1-type containing 1)
- Spocd1 (SPOC domain containing 1)
- Mbd1 (methyl-CpG binding domain protein 1)
- Cdyl (chromodomain protein, Y chromosome-like)
- Hm629797 (cDNA sequence HM629797)
- Mael (maelstrom spermatogenic transposon silencer)
- Ddx4 (DEAD box helicase 4)
- Mov10l1 (Mov10 like RISC complex RNA helicase 1)
